Disease: Peutz-Jeghers syndrome
Species: Xenopus tropicalis
Database: Alliance of Genome Resources disease annotations
Description: An intestinal disease characterized by melanocytic macules of the lips, buccal mucosa, and digits; multiple gastrointestinal hamartomatous polyps; and an increased risk of various neoplasms that has material basis in heterozygous mutation in the serine/threonine kinase STK11 gene on chromosome 19p13.
Identifier: DOID:3852
Synonyms: periorificial lentiginosis syndrome; Peutz Jegher's syndrome; Peutz Jeghers polyp; Peutz Jeghers Polyposis; Peutz-Jegher syndrome; PJS
Parent terms: is a intestinal disease; is a Cronkhite-Canada syndrome; is a Lentigo; is a Hereditary Neoplastic Syndromes
Evidence codes: IEA electronic annotation

Associated genes (1):
- stk11 (serine/threonine kinase 11): implicated via orthology, IEA based on STK11 (Hsa), Stk11 (Mmu), par-4 (Cel)
